Organism: Candida dubliniensis CD36
Source: Gene Ontology annotations
Aspect: molecular function
Evidence codes: ISM sequence model

Genes annotated directly (3):
- tH(GUG)1: enables, ISM PMID:9023104
- tH(GUG)3: enables, ISM PMID:9023104
- tH(GUG)2: enables, ISM PMID:9023104

GO term: CAC codon-amino acid adaptor activity
A triplet codon-amino acid adaptor activity that recognizes a CAC codon.
Identifier: GO:0033426
Parent terms: is a triplet codon-amino acid adaptor activity
